autosomal recessive nonsyndromic deafness 86
Homo sapiens, Rat Genome Database disease ontology annotations

An autosomal recessive nonsyndromic deafness that has material basis in mutation in the TBC1D24 gene on chromosome 16p13.

Identifier: DOID:0110532
Synonyms: autosomal recessive deafness 86; AUTOSOMAL RECESSIVE NONSYNDROMIC HEARING LOSS 86; DFNB86
Parent terms: is a autosomal recessive nonsyndromic deafness
Evidence codes: IAGP association of genotype and phenotype

Genes annotated directly (1):
- TBC1D24 (TBC1 domain family member 24): IAGP from OMIM; IAGP from ClinVar PMID:18414213; IAGP from ClinVar PMID:20727515; 5 more
